Organism: Drosophila melanogaster
Source: Alliance of Genome Resources disease annotations
Evidence codes: IEA electronic annotation

Associated genes (2):
- Spn85F (Serpin 85F): implicated via orthology, IEA based on SERPINF1 (Hsa), Serpinf1 (Mmu)
- CG43366 (uncharacterized protein): implicated via orthology, IEA based on SERPINF1 (Hsa), Serpinf1 (Mmu)

Disease: osteogenesis imperfecta type 6
An osteogenesis imperfecta that has material basis in mutation in the SERPINF1 gene on chromosome 17p13.3.
Identifier: DOID:0110350
Synonyms: OI6; OI, type VI; osteogenesis imperfecta, type VI; SERPINF1-RELATED CONDITION
Parent terms: is a monogenic disease; is a osteogenesis imperfecta
